Relations of Homo sapiens NRTN in curated interaction databases, through Pathway Commons

NRTN interacts with CCDC6 (BioGRID) [PMID 9192898]; GFRA1 (BioGRID/HPRD) [PMID 9407096, 10829012]; GFRA2 (BioGRID/HPRD) [PMID 9407096, 10829012]; PCM1 (BioGRID) [PMID 9192898]; RAD23A (BioGRID) [PMID 19292762]; RET (BioGRID/HPRD) [PMID 9192898].